# PMC7327153 F2

Organism: Homo sapiens
Source: Enrichr library PFOCR Pathways 2023
Set type: genes read from a pathway figure of a published paper
Resource: https://pfocr.wikipathways.org/

Genes (10):
IRAK1, IRAK4, MAK, MYD88, TIRAP, TLR1, TLR10, TLR2, TLR6, TRAF6

Study: PMC7327153
